RNA surveillance
Homo sapiens, Gene Ontology annotations

A process that identifies and degrades defective or aberrant RNAs.

Identifier: GO:0071025
Synonyms: aberrant RNA catabolic process; RNA quality control
Parent terms: is a RNA catabolic process
Child terms with annotated genes: cytoplasmic RNA surveillance (2); nuclear RNA surveillance (37); tRNA surveillance (8)
Aspect: biological process
Evidence codes: IDA direct assay; IEA electronic annotation; NAS non-traceable author statement

Genes annotated directly (6):
- GTPBP1 (GTP binding protein 1): involved in, IDA PMID:30108131
- PELO (pelota mRNA surveillance and ribosome rescue factor): involved in, IEA
- UPF1 (UPF1 RNA helicase and ATPase): involved in, NAS PMID:31131562
- UPF2 (UPF2 regulator of nonsense mediated mRNA decay): involved in, NAS PMID:31131562
- UPF3A (UPF3A regulator of nonsense mediated mRNA decay): involved in, NAS PMID:31131562
- UPF3B (UPF3B regulator of nonsense mediated mRNA decay): involved in, NAS PMID:31131562

Complexes and other annotated entities (2):
- UPF core mRNA surveillance complex, UPF3A variant: involved in, NAS PMID:31131562
- UPF core mRNA surveillance complex, UPF3B variant: involved in, NAS PMID:31131562

Further genes annotated to more specific terms (40):
- ARMC5 (armadillo repeat containing 5)
- DIS3 (DIS3 exosome endoribonuclease and 3'-5' exoribonuclease)
- DXO (decapping exoribonuclease)
- EXOSC10 (exosome component 10)
- EXOSC2 (exosome component 2)
- EXOSC3 (exosome component 3)
- EXOSC4 (exosome component 4)
- EXOSC5 (exosome component 5)
- EXOSC6 (exosome component 6)
- EXOSC7 (exosome component 7)
- EXOSC8 (exosome component 8)
- EXOSC9 (exosome component 9)
- INTS1 (integrator complex subunit 1)
- INTS10 (integrator complex subunit 10)
- INTS11 (integrator complex subunit 11)
- INTS12 (integrator complex subunit 12)
- INTS13 (integrator complex subunit 13)
- INTS14 (integrator complex subunit 14)
- INTS15 (integrator complex subunit 15)
- INTS2 (integrator complex subunit 2)
- INTS3 (integrator complex subunit 3)
- INTS4 (integrator complex subunit 4)
- INTS5 (integrator complex subunit 5)
- INTS6 (integrator complex subunit 6)
- INTS7 (integrator complex subunit 7)
- INTS8 (integrator complex subunit 8)
- INTS9 (integrator complex subunit 9)
- MAGOH (mago homolog, exon junction complex subunit)
- MAGOHB (mago homolog B, exon junction complex subunit)
- PPP2CA (protein phosphatase 2 catalytic subunit alpha)
- PPP2R1A (protein phosphatase 2 scaffold subunit Aalpha)
- RBX1 (ring-box 1)
- REXO2 (RNA exonuclease 2)
- SUPV3L1 (Suv3 like RNA helicase)
- SWT1 (SWT1 RNA endoribonuclease homolog)
- TRNT1 (tRNA nucleotidyl transferase 1)
- WDR82 (WD repeat domain 82)
- XRN1 (5'-3' exoribonuclease 1)
- ZC3H4 (zinc finger CCCH-type containing 4)
- ZCCHC7 (zinc finger CCHC-type containing 7)
